# T Cell Bone Marrow Human

Organism: Homo sapiens
Source: Enrichr library CellMarker 2024
Set type: marker genes of a cell type
Resource: http://bio-bigdata.hrbmu.edu.cn/CellMarker/

Genes (24):
- NCOR2 (nuclear receptor corepressor 2)
- TRA (T cell receptor alpha locus)
- RCAN3 (regulator of calcineurin 3)
- TRABD2A (TraB domain containing 2A)
- LCK (LCK proto-oncogene, Src family tyrosine kinase)
- CD2 (CD2 molecule)
- CCR7 (C-C motif chemokine receptor 7)
- CD3G (CD3 gamma subunit of T-cell receptor complex)
- NELL2 (neural EGFL like 2)
- GZMA (granzyme A)
- CD8B (CD8 subunit beta)
- CD8A (CD8 subunit alpha)
- GZMK (granzyme K)
- CD4 (CD4 molecule)
- CD247 (CD247 molecule)
- CD3D (CD3 delta subunit of T-cell receptor complex)
- CD28 (CD28 molecule)
- TRAT1 (T cell receptor associated transmembrane adaptor 1)
- ORC3 (origin recognition complex subunit 3)
- CAMK4 (calcium/calmodulin dependent protein kinase IV)
- GZMM (granzyme M)
- IL7R (interleukin 7 receptor)
- CD27 (CD27 molecule)
- CD7 (CD7 molecule)
